# mucopolysaccharidosis type 2

Organism: Homo sapiens
Source: GenCC gene-disease validity submissions

Genes (1):
- IDS (iduronate 2-sulfatase): definitive (x-linked, ClinGen) PMID:1639384 PMID:8940265; strong (x-linked, Genomics England PanelApp); strong (x-linked, Labcorp Genetics (formerly Invitae)) PMID:1639384 PMID:8940265; definitive (x-linked, Myriad Women's Health); 3 more

Identifier: MONDO:0010674
